head neuron (part 1 of 2)
Caenorhabditis elegans, WormBase anatomy annotations

neuron with its cell body situated in the head, excluding the pharynx.

Identifier: WBbt:0006751
Parent terms: is a neuron; part of head
Child terms with annotated genes: BAGR (356); BAGL (484); AWCR (396); AWCL (583); AWBR (562); AWBL (687); AWAR (549); AWAL (687); AVL (639); AVKR (339); AVKL (646); AVJR (342); AVJL (528); AVHR (331); AVHL (331); AVER (350); AVEL (350); AVDR (349); AVDL (480); AVBR (340); AVBL (568); AVAR (371); AVAL (515); AUAR (347); AUAL (486); ASKR (444); ASKL (562); ASJR (536); ASJL (416); ASIR (536); ASIL (649); ASHR (438); ASHL (580); ASGR (579); ASGL (659); ASER (2064); ASEL (622); RIML (466); AQR (593); RIH (593); RID (643); RICR (341); RICL (478); RIBR (331); ALA (643); RIBL (468); AIZR (339); RIAR (337); AIZL (463); RIAL (447); AIYR (507); AIYL (506); AINR (341); AINL (475); AIMR (356); AIML (497); AIBR (334); AIBL (471); AIAR (346); AIAL (604)
Further genes annotated only to more specific terms: 7036

Genes expressed here (644):
- aak-2 (5'-AMP-activated protein kinase catalytic subunit alpha-2): WBPaper00006525 | partial, WBPaper00064979
- aakb-1: WBPaper00044832
- aat-1: WBPaper00006525; WBPaper00060013
- abcf-3: WBPaper00045601
- abf-1: partial, WBPaper00029438
- abts-1: WBPaper00006525; WBPaper00038249
- acc-1: partial, WBPaper00049020
- acd-2 (DEgenerin Like): WBPaper00064653
- ace-3 (Carboxylic ester hydrolase): WBPaper00006040
- acr-12: WBPaper00026635
- acr-14: WBPaper00025141 | partial, WBPaper00050949
- acr-15: WBPaper00030839 | partial, WBPaper00028761
- acr-16: partial, WBPaper00028761
- acr-18: partial, WBPaper00042229
- acr-5: WBPaper00006525; WBPaper00003757
- acr-8: WBPaper00026635 | partial, WBPaper00031105
- acs-22: partial, WBPaper00035868
- acs-4: uncertain, WBPaper00046981
- adr-1: WBPaper00059585
- aff-1: WBPaper00029363
- ags-3: WBPaper00040078 | partial, WBPaper00006194
- aipl-1: partial, WBPaper00038403
- akir-1: WBPaper00006525; WBPaper00054913
- akt-1 (Serine/threonine-protein kinase akt-1): WBPaper00059121 | partial, WBPaper00003173
- akt-2: WBPaper00059121 | partial, WBPaper00003173
- alg-2: WBPaper00040911; WBPaper00054758
- alr-1: WBPaper00041419; WBPaper00037946 | partial, WBPaper00029055
- aman-2: WBPaper00006525; WBPaper00027768
- amph-1: WBPaper00006525 | partial, WBPaper00035466
- amx-2: WBPaper00046811; WBPaper00050796
- anoh-1: partial, WBPaper00046916
- ant-1.2: WBPaper00031899
- ape-1: uncertain, WBPaper00036040
- apl-1 (Amyloid-beta-like protein): WBPaper00046969 | partial, WBPaper00038128
- apr-1: WBPaper00003991
- arf-1: WBPaper00006525; WBPaper00030963
- arl-1: WBPaper00006525; WBPaper00024631
- arl-3: partial, WBPaper00024631
- atln-2: partial, WBPaper00056132
- atx-3: WBPaper00029047
- avr-14: WBPaper00047129
- bam-2: partial, WBPaper00006123
- baz-2: WBPaper00003499; WBPaper00003997
- bkip-1 (BK channel Interacting Protein): WBPaper00037877
- bre-3: partial, WBPaper00024493
- C05G5.1: WBPaper00029055; WBPaper00038444
- C09F5.1: WBPaper00053826
- C27F2.7: WBPaper00044381
- C47E12.3: partial, WBPaper00062528
- cah-2: WBPaper00038260
- cah-5: WBPaper00038260
- cah-6 (Carbonic anhydrase): partial, WBPaper00038260
- cal-2: WBPaper00061878
- casy-1 (Calsyntenin C-terminal domain-containing protein;Secreted calsyntenin-1): WBPaper00006525; WBPaper00053832 | partial, WBPaper00053832
- catp-6: partial, WBPaper00044313; WBPaper00053837
- cca-1: WBPaper00006525 | partial, WBPaper00050728
- ccb-2 (SH3 domain-containing protein): partial, WBPaper00040141
- ccdc-149: WBPaper00025141
- cdh-4 (Cadherin-4): WBPaper00006525; WBPaper00027104; WBPaper00031584
- cdk-4: WBPaper00003752
- ced-1: WBPaper00004503
- ceh-14: WBPaper00041419; WBPaper00037946
- ceh-16: WBPaper00006525; WBPaper00027076
- ceh-20 (Homeobox protein ceh-20): partial, WBPaper00042519
- ceh-22: partial, WBPaper00027082
- ceh-24 (Homeobox protein ceh-24): WBPaper00041419; WBPaper00003015 | partial, WBPaper00029055
- ceh-31: WBPaper00041419 | partial, WBPaper00029055
- ceh-38: WBPaper00041419; WBPaper00003098; WBPaper00029055
- ceh-43: partial, WBPaper00042519
- ceh-5: WBPaper00006525 | partial, WBPaper00029055; WBPaper00059932
- ceh-9: WBPaper00041419; WBPaper00029055
- ceh-90: WBPaper00041419 | partial, WBPaper00029055
- cex-1: WBPaper00006525 | partial, WBPaper00027104
- cfz-2: partial, WBPaper00026706
- cgef-1: partial, WBPaper00053813
- che-7: WBPaper00005286
- ckk-1: WBPaper00005563
- ckr-2: WBPaper00062141
- clec-199: partial, WBPaper00050231
- clec-38 (C-type lectin domain-containing protein 38): WBPaper00031828
- clec-64: partial, WBPaper00050231
- clh-1: WBPaper00060925
- clh-2: WBPaper00004423
- cmk-1: WBPaper00006525; WBPaper00054879
- cnb-1: WBPaper00024454 | partial, WBPaper00005483
- cnd-1 (Neurogenic differentiation factor 1): partial, WBPaper00004409
- cng-1: partial, WBPaper00038243
- cog-1: WBPaper00032877
- col-99: partial, WBPaper00053867
- cpn-3: WBPaper00031003; WBPaper00038444
- cpx-1: WBPaper00037987
- cpx-2: partial, WBPaper00037990
- crh-1: partial, WBPaper00050225
- crh-2: WBPaper00006525; WBPaper00042262
- crt-1: WBPaper00004858
- crtc-1: WBPaper00038172
- csnk-1: WBPaper00065304
- cwn-2: WBPaper00038522; WBPaper00054820
- cyd-1: WBPaper00003752
- cyk-3: WBPaper00004933
- cylc-2 (Lipoprotein): WBPaper00035424
- daf-1: WBPaper00055330
- daf-12: WBPaper00041419 | partial, WBPaper00004181
- daf-16: WBPaper00027076; WBPaper00053763
- daf-18: WBPaper00035407
- daf-19: WBPaper00029055 | partial, WBPaper00042262
- daf-2: WBPaper00006525; WBPaper00044474; WBPaper00045124; 1 more
- daf-28: WBPaper00042184; WBPaper00045617; WBPaper00050499
- daf-3: WBPaper00002915
- daf-38: WBPaper00041157
- daf-4: partial, WBPaper00002915
- daf-5: WBPaper00006425 | partial, WBPaper00006391
- daf-8: partial, WBPaper00035610
- daf-9: WBPaper00005054
- dbt-1: WBPaper00048986
- ddb-1: partial, WBPaper00028868
- ddl-1: partial, WBPaper00040689
- ddr-1: WBPaper00041722
- ddr-2: WBPaper00006525 | partial, WBPaper00041722
- ddx-23: WBPaper00048898
- degt-1: partial, WBPaper00036335
- del-3: partial, WBPaper00055961
- del-9: WBPaper00064653
- dhs-16: partial, WBPaper00040978
- did-2: WBPaper00006525; WBPaper00026667
- djr-1.2: WBPaper00006525; WBPaper00041086
- dma-1: partial, WBPaper00040470
- dmd-9: partial, WBPaper00029055 | uncertain, WBPaper00064718
- dnj-1: partial, WBPaper00050506
- dnj-17: WBPaper00049579
- dop-1: WBPaper00024527; WBPaper00059744 | partial, WBPaper00006180
- dop-2: WBPaper00006180
- dop-3: WBPaper00024527; WBPaper00059744
- dop-4: WBPaper00006525 | partial, WBPaper00026646
- dop-5 (G-protein coupled receptors family 1 profile domain-containing protein): WBPaper00006180
- dpy-18: WBPaper00004203
- dpy-31: partial, WBPaper00024637
- dre-1: WBPaper00029151
- drr-2: WBPaper00036246
- dsh-1: WBPaper00006525 | partial, WBPaper00040178
- dss-1: partial, WBPaper00031869
- dyc-1: partial, WBPaper00031344
- eat-4: WBPaper00006525 | partial, WBPaper00038117
- eat-6: partial, WBPaper00036216
- eel-1: WBPaper00026667; WBPaper00051148
- efl-3: WBPaper00038399
- efn-4 (Ephrin-4): WBPaper00049274
- egl-13 (HMG box domain-containing protein;Transcription factor egl-13): WBPaper00003386 | partial, WBPaper00029055; WBPaper00042262 | uncertain, WBPaper00042262
- egl-15: partial, WBPaper00024207
- egl-19: WBPaper00006525 | partial, WBPaper00002912
- egl-20: WBPaper00055028
- egl-21: partial, WBPaper00005776
- egl-3 (Neuroendocrine convertase 2): WBPaper00004977; WBPaper00006525
- egl-38: WBPaper00041419; WBPaper00029055
- egl-4: WBPaper00005774 | partial, WBPaper00004562
- egl-43: partial, WBPaper00030769
- egl-46: WBPaper00045993 | partial, WBPaper00004624
- elpc-2: WBPaper00056918
- endu-2: WBPaper00061106
- eor-1: WBPaper00041419; WBPaper00037946 | partial, WBPaper00024373
- eor-2: partial, WBPaper00024373
- ets-4: partial, WBPaper00037624
- ets-5: partial, WBPaper00004512; WBPaper00060620
- exc-5: WBPaper00004746
- exc-7: uncertain, WBPaper00003609
- F08G12.1: WBPaper00006525; WBPaper00030839; WBPaper00031532
- F09G2.2: WBPaper00044287
- F10C2.5: partial, WBPaper00062528
- F56A8.3 (Disease resistance R13L4/SHOC-2-like LRR domain-containing protein;uncharacterized protein): partial, WBPaper00046695
- fasn-1 (Fatty acid synthase): partial, WBPaper00037955
- fat-3: WBPaper00005757
- fkh-2: WBPaper00041419 | partial, WBPaper00029055
- fkh-5: partial, WBPaper00005730
- fkh-7: WBPaper00005730; WBPaper00042262 | partial, WBPaper00042262
- fkh-8: WBPaper00005730
- fkh-9: WBPaper00005730; WBPaper00042262 | partial, WBPaper00042262
- flh-2: uncertain, WBPaper00029055
- flp-1: WBPaper00003193
- flp-11: WBPaper00051053
- flp-18: WBPaper00006525; WBPaper00042376
- flp-34: WBPaper00059878
- flp-7: partial, WBPaper00050694
- fmi-1: WBPaper00037648
- fntb-1: partial, WBPaper00049708
- fos-1: WBPaper00041419; WBPaper00029055
- fozi-1: partial, WBPaper00028855
- fshr-1: WBPaper00029084; WBPaper00065640
- gakh-1: partial, WBPaper00026667; WBPaper00053550
- gap-2 (Ras GTPase-activating protein gap-2): WBPaper00003085
- gap-3: partial, WBPaper00032198
- gar-1: partial, WBPaper00004388
- gbas-1 (G-protein alpha subunit activating protein gbas-1): WBPaper00006194; WBPaper00048975
- gbb-1: WBPaper00049561
- gcc-1: WBPaper00006525; WBPaper00030963
- gcn-1: WBPaper00045601
- gcy-12: partial, WBPaper00048635
- gcy-28: WBPaper00027174
- gei-8 (Nuclear receptor corepressor 1): WBPaper00042128
- gem-1: partial, WBPaper00032439
- glb-10 (Globin domain-containing protein): WBPaper00026667; WBPaper00032254
- glb-12: WBPaper00032254 | partial, WBPaper00048924
- glb-18: WBPaper00006525; WBPaper00032254
- glb-3: WBPaper00032254 | partial, WBPaper00064843
- glb-33: WBPaper00032254; WBPaper00046434
- glc-1 (Glutamate-gated chloride channel alpha): WBPaper00040740
- glc-3: WBPaper00006525; WBPaper00060850 | partial, WBPaper00045974
- glc-4: WBPaper00006525; WBPaper00060850
- gld-1: WBPaper00044501
- glna-1: partial, WBPaper00044482
- glna-2: partial, WBPaper00044482
- glna-3: partial, WBPaper00044482; WBPaper00052864
- glp-1: partial, WBPaper00031997; WBPaper00038400; WBPaper00041920
- glt-4: partial, WBPaper00030901
- gnrr-1: WBPaper00034649
- goa-1: WBPaper00002142
- gob-1 (Trehalose-phosphatase): partial, WBPaper00026837
- gpa-12: WBPaper00006266
- gpa-4: WBPaper00061757
- grd-6: WBPaper00003717; WBPaper00006525
- grh-1: WBPaper00064942
- grk-2: WBPaper00053144
- gsa-1: WBPaper00002824
- gsr-1: partial, WBPaper00049591
- gtr-1: WBPaper00042213
- hasp-1: partial, WBPaper00006194
- hex-2: partial, WBPaper00030867
- hid-1 (Protein HID1): partial, WBPaper00006103
- hil-1: WBPaper00005366
- hlh-25: partial, WBPaper00048624
- hlh-8: partial, WBPaper00003174 | uncertain, WBPaper00003174
- hmg-1.1: partial, WBPaper00027683
- hmg-6: partial, WBPaper00027683
- hmt-1: WBPaper00056729; WBPaper00036020
- hpk-1: WBPaper00053206
- hpl-1: WBPaper00028349
- hpo-30: partial, WBPaper00043988
- hpo-9: WBPaper00006525; WBPaper00062627
- hsf-1: partial, WBPaper00040689
- hsp-16.1: WBPaper00001497
- hsp-16.2: WBPaper00001497
- hsp-16.21: partial, WBPaper00005740
- hsp-16.41: WBPaper00001497
- hsp-16.48 (Heat shock protein Hsp-16.48/Hsp-16.49): WBPaper00001497; WBPaper00049091
- hsp-90: partial, WBPaper00040286 | uncertain, WBPaper00033089
- hst-3.1: partial, WBPaper00041895
- ifp-1: partial, WBPaper00053796
- igcm-1: WBPaper00006525 | partial, WBPaper00033047
- igcm-2: partial, WBPaper00033047
- iglr-1: WBPaper00040470
- ina-1 (Integrin alpha ina-1): WBPaper00057276
- ins-1: WBPaper00042184; WBPaper00060504 | partial, WBPaper00028757
- ins-17: WBPaper00006525; WBPaper00041709 | partial, WBPaper00045974
- ins-18: WBPaper00041178; WBPaper00042184; WBPaper00053546
- ins-23: WBPaper00042184; WBPaper00053546
- ins-3: WBPaper00042184; WBPaper00055820
- ins-33: WBPaper00045617
- ins-35: WBPaper00042184; WBPaper00045617
- ins-4: WBPaper00042184; WBPaper00055820
- ins-6: WBPaper00045617
- ins-7: WBPaper00042184; WBPaper00045617 | partial, WBPaper00041975
- ins-9: WBPaper00042184; WBPaper00045617
- inx-11: partial, WBPaper00005286
- inx-8: partial, WBPaper00045691
- inx-9: partial, WBPaper00045691
- ipla-2: WBPaper00045355
- irk-1: WBPaper00040701 | partial, WBPaper00041734
- irx-1 (Putative iroquois-class homeodomain protein irx-1): partial, WBPaper00029055; WBPaper00040363
- K04G7.1: WBPaper00044381
- K06H6.2: partial, WBPaper00035424
- K08C7.4 (uncharacterized protein): WBPaper00061405
- K09A9.6: WBPaper00006525; WBPaper00031003
- kcc-2: WBPaper00035082
- kcnl-1 (Calmodulin-binding domain-containing protein): partial, WBPaper00061002
- kcnl-2: WBPaper00044193 | partial, WBPaper00005281
- kin-29: WBPaper00059622
- kin-32: partial, WBPaper00031545
- kin-4: WBPaper00056219
- klp-20: WBPaper00006525; WBPaper00065085
- klp-4: WBPaper00006525; WBPaper00041360
- kqt-1: partial, WBPaper00025059
- kqt-3: partial, WBPaper00025059
- lag-1: partial, WBPaper00061641
- lag-2: WBPaper00038400; WBPaper00052910
- lat-1: WBPaper00006525 | partial, WBPaper00024348
- ldb-1: WBPaper00061878 | partial, WBPaper00029055
- lect-2: WBPaper00050252
- lep-2: WBPaper00049156
- lep-5: WBPaper00056551
- let-23: partial, WBPaper00031030
- let-363: WBPaper00053813
- let-381: uncertain, WBPaper00005730
- let-7: WBPaper00032329; WBPaper00041775; WBPaper00042278
- lev-10: WBPaper00064181
- lev-8: WBPaper00026635
- lgc-4: WBPaper00061878
- lgc-46: WBPaper00030839 | partial, WBPaper00050949
- lim-7: WBPaper00041419 | partial, WBPaper00003617; WBPaper00029055
- lim-8: WBPaper00030924
- lin-11: WBPaper00041419; WBPaper00037946 | partial, WBPaper00005954; WBPaper00029055
- lin-29: WBPaper00055982 | partial, WBPaper00002521
- lin-36: WBPaper00003632
- lin-39: partial, WBPaper00037946
- lin-4: WBPaper00032329; WBPaper00041184
- lin-41 (Protein lin-41): WBPaper00027076; WBPaper00042278
- lin-45: partial, WBPaper00010955
- lin-65: partial, WBPaper00050412
- lin-8 (Protein lin-8): WBPaper00026688
- lnp-1: uncertain, WBPaper00031526
- lpin-1: WBPaper00033438
- lrk-1: WBPaper00032949
- lron-14 (eLRR (extracellular Leucine-Rich Repeat) ONly): partial, WBPaper00040470
- lron-5 (LRRCT domain-containing protein): WBPaper00006525; WBPaper00040470
- lron-9: WBPaper00040470
- lsy-6: partial, WBPaper00006260
- lys-1: partial, WBPaper00029438
- mab-23: partial, WBPaper00005463
- mab-3 (Protein male abnormal 3): WBPaper00004324
- madd-4: WBPaper00006525; WBPaper00040335
- madf-11: partial, WBPaper00006194
- mapk-15: WBPaper00051560 | partial, WBPaper00052965
- max-2: partial, WBPaper00028729
- mdl-1: WBPaper00041419; WBPaper00037946
- mdt-15: WBPaper00006525 | partial, WBPaper00027365
- mec-10: partial, WBPaper00036335
- mec-12: WBPaper00006525; WBPaper00030839
- mec-15 (F-box/WD repeat-containing protein mec-15): WBPaper00042163; WBPaper00059745
- mec-2: WBPaper00006525; WBPaper00062197 | partial, WBPaper00024569
- mec-8: WBPaper00006525; WBPaper00005568
- mec-9: partial, WBPaper00002379
- mei-1: WBPaper00049039
- memo-1: partial, WBPaper00050656
- mfb-1: WBPaper00006525; WBPaper00024548
- mig-10: WBPaper00006525 | partial, WBPaper00027185; WBPaper00041797
- mig-14: partial, WBPaper00045530
- mig-6: WBPaper00006525; WBPaper00037071
- mir-124: WBPaper00053778
- mir-1821: partial, WBPaper00053778
- mir-249 (ncRNA): WBPaper00032927
- mir-34: WBPaper00053778
- mir-51: WBPaper00032329; WBPaper00036127
- mir-61: WBPaper00032329 | partial, WBPaper00032927
- mir-792: partial, WBPaper00053778
- mir-80: WBPaper00032329; WBPaper00044166
- mir-8196.1: WBPaper00053778
- mir-83: WBPaper00032329; WBPaper00053778
- mir-84: WBPaper00032329; WBPaper00053778
- mls-2: partial, WBPaper00026712; WBPaper00029055
- mnr-1: WBPaper00006525 | partial, WBPaper00044291
- mod-1: WBPaper00032881; WBPaper00045350 | partial, WBPaper00004415; WBPaper00040967; WBPaper00041535
- mrp-7: WBPaper00006525; WBPaper00044513
- mtm-1: partial, WBPaper00006051; WBPaper00038317
- mtm-3: WBPaper00006051
- mxl-1: WBPaper00003190
- myrf-1: WBPaper00006525; WBPaper00040293
- nas-32: partial, WBPaper00035910
- nck-1: WBPaper00006525; WBPaper00032514; WBPaper00038275
- ncs-1: partial, WBPaper00050713
- ncs-4: partial, WBPaper00046422
- ncs-5: WBPaper00046422
- ncs-7: partial, WBPaper00040420; WBPaper00046422
- ncx-3: WBPaper00043925
- ncx-9: WBPaper00043925
- ndk-1: WBPaper00006525; WBPaper00043986
- nduf-2.2: partial, WBPaper00066849
- nefr-1: WBPaper00058719
- nfi-1: partial, WBPaper00026912
- nfki-1: WBPaper00060445
- nfya-1: WBPaper00064848 | partial, WBPaper00024952
- nfya-2: partial, WBPaper00024952; WBPaper00030771
- nfyb-1: partial, WBPaper00024952
- nfyc-1: partial, WBPaper00024952
- nhr-111: partial, WBPaper00041200
- nhr-153: partial, WBPaper00036257
- nhr-154: WBPaper00036257
- nhr-17 (Nuclear Hormone Receptor family): WBPaper00006525; WBPaper00027076 | partial, WBPaper00027076
- nhr-208: partial, WBPaper00036257
- nhr-22: WBPaper00006525; WBPaper00003754
- nhr-23: partial, WBPaper00042262
- nhr-239: partial, WBPaper00041200
- nhr-3: WBPaper00031532 | partial, WBPaper00029055
- nhr-4: WBPaper00006525; WBPaper00027076; WBPaper00041177 | partial, WBPaper00027076
- nhr-40: WBPaper00028428
- nhr-41: partial, WBPaper00006412
- nhr-43: partial, WBPaper00027683; WBPaper00029055
- nhr-44: WBPaper00041177 | partial, WBPaper00029055
- nhr-6: partial, WBPaper00060620
- nhr-64: WBPaper00006412
- nhr-66: WBPaper00060702 | partial, WBPaper00042262
- nhr-67: WBPaper00029327; WBPaper00039839 | partial, WBPaper00006412; WBPaper00029055
- nhr-80: WBPaper00038251
- nipi-3: WBPaper00006525 | partial, WBPaper00031666
- nkcc-1: partial, WBPaper00046386
- nlg-1: WBPaper00006525; WBPaper00046504
- nlp-1: partial, WBPaper00003915; WBPaper00004975
- nlp-10: WBPaper00003915
- nlp-14: WBPaper00003915
- nlp-15: WBPaper00003915; WBPaper00030839 | partial, WBPaper00004975
- nlp-21: WBPaper00030839 | partial, WBPaper00004975
- nlp-7: WBPaper00003915; WBPaper00051053 | partial, WBPaper00004975
- nlp-8: WBPaper00003915; WBPaper00050011 | partial, WBPaper00004975
- nlp-9: WBPaper00003915; WBPaper00030839 | partial, WBPaper00004975
- nmy-2 (Myosin-11): WBPaper00051366
- npr-1: WBPaper00003187 | partial, WBPaper00050713
- npr-11: WBPaper00059878
- npr-15: partial, WBPaper00040457
- npr-17: partial, WBPaper00049667
- npr-22: partial, WBPaper00050694
- npr-28: WBPaper00053333
- npr-5: partial, WBPaper00062550
- npr-6: WBPaper00006525 | partial, WBPaper00045974
- nra-1: WBPaper00026635
- nra-2: WBPaper00034730
- nucb-1: WBPaper00006194
- nud-2 (Protein nud-2): WBPaper00053617
- numr-1: WBPaper00036303
- octr-1: WBPaper00006180; WBPaper00006525 | partial, WBPaper00031303
- odr-2 (Homolog of Odr-2 (Two);Protein quiver;Protein sleepless): WBPaper00027089
- odr-8: WBPaper00006525; WBPaper00042074
- oig-1: WBPaper00046950 | partial, WBPaper00048563
- oig-2: WBPaper00027076; WBPaper00038444 | partial, WBPaper00027076
- oig-4: partial, WBPaper00038066
- olrn-1: partial, WBPaper00029060
- osg-1 (Rho guanine nucleotide exchange factor osg-1): WBPaper00046168
- osm-6: WBPaper00041177 | partial, WBPaper00029055
- otub-1: WBPaper00030839; WBPaper00038444
- oxy-5: WBPaper00037883
- pals-17: WBPaper00065984
- par-5: partial, WBPaper00027763
- parg-1: WBPaper00006525; WBPaper00028953
- parg-2: WBPaper00028953
- pat-12: WBPaper00037850
- pcm-1: WBPaper00032321
- pdf-1: uncertain, WBPaper00035124
- pdf-2 (Pigment dispersing factor homolog pdf-2): uncertain, WBPaper00035124
- pdhk-2: WBPaper00026667; WBPaper00041342
- pdk-1: WBPaper00003568; WBPaper00049199
- pdl-1: WBPaper00006525; WBPaper00046158
- pdp-1: WBPaper00038374
- pgp-15: WBPaper00024561
- pgp-8: WBPaper00024561
- pha-2: partial, WBPaper00024328
- pha-4: WBPaper00037946 | partial, WBPaper00029337
- picd-1: partial, WBPaper00064284
- pink-1 (Serine/threonine-protein kinase pink-1, mitochondrial): WBPaper00032949
- plr-1: WBPaper00044679 | partial, WBPaper00046126
- pmk-1: partial, WBPaper00041697
- pnp-1: partial, WBPaper00061319
- ppfr-1 (Serine/threonine-protein phosphatase 4 regulatory subunit 1): partial, WBPaper00036050
- ppk-3 (1-phosphatidylinositol-3-phosphate 5-kinase): WBPaper00006525; WBPaper00030839 | partial, WBPaper00027709
- pptr-1: WBPaper00006525; WBPaper00032946
- pqbp-1.1: WBPaper00006525 | partial, WBPaper00032449
- prdx-2: WBPaper00006525; WBPaper00046411
- prkl-1: partial, WBPaper00040178
- pros-1: partial, WBPaper00029055; WBPaper00041965
- prps-1: WBPaper00006525; WBPaper00056826
- pry-1: WBPaper00005278
- psa-3: WBPaper00027741
- ptl-1 (Microtubule-associated protein): WBPaper00006525; WBPaper00038444; WBPaper00042160 | partial, WBPaper00032203
- ptr-25: WBPaper00004698
- pudl-1: partial, WBPaper00042533
- pxd-1 (PSI domain-containing protein): WBPaper00006525; WBPaper00061878
- pxf-1: partial, WBPaper00024891
- pxn-1: WBPaper00046086
- qui-1: WBPaper00062520
- R04B5.6: partial, WBPaper00031003
- rabx-5: WBPaper00060348
- raga-1: WBPaper00036348
- rbm-5: partial, WBPaper00055364
- rcan-1: WBPaper00050471
- ref-2: partial, WBPaper00042262
- rep-1: WBPaper00032402
- rer-1: WBPaper00006525 | uncertain, WBPaper00036040
- ret-1: partial, WBPaper00050392
- rfip-1: partial, WBPaper00048760
- rfl-1: WBPaper00006525; WBPaper00033469
- rgs-2: WBPaper00004281
- rheb-1: WBPaper00053813
- rhgf-2: WBPaper00006525 | partial, WBPaper00040835
- rhr-2: partial, WBPaper00049246
- rhy-1: partial, WBPaper00028496
- rib-1: WBPaper00050624
- rict-1: WBPaper00032936
- rig-4: uncertain
- rig-6 (Contactin rig-6): uncertain, WBPaper00041705
- rin-1: WBPaper00043985
- rnf-113 (putative E3 ubiquitin-protein ligase rnf113): WBPaper00038444 | partial, WBPaper00029055
- rnf-5: WBPaper00060458
- rnp-9: partial, WBPaper00045542
- rnt-1: partial, WBPaper00029055 | uncertain, WBPaper00029055
- rpia-1: partial, WBPaper00002318
- rsbp-1 (Abi_C domain-containing protein): WBPaper00035489; WBPaper00038444; WBPaper00041132
- sad-1: WBPaper00006525; WBPaper00045350
- sax-2 (MOR2-PAG1_N domain-containing protein;Protein furry C-terminal domain-containing protein): WBPaper00024477
- sbsp-1: uncertain, WBPaper00044287
- scrm-3: WBPaper00006525; WBPaper00030839
- seb-3: WBPaper00041356
- sec-10: WBPaper00045906
- sel-10: WBPaper00033469 | partial, WBPaper00030844
- sel-8: WBPaper00004207
- ser-1: WBPaper00028762; WBPaper00028900
- ser-2: partial, WBPaper00042221
- ser-3: WBPaper00006180; WBPaper00006525; WBPaper00028562
- ser-4: WBPaper00028762 | partial, WBPaper00041535
- ser-5: WBPaper00006525; WBPaper00028762; WBPaper00032881; 1 more
- ser-6: WBPaper00040457 | partial, WBPaper00031915
- ser-7 (G-protein coupled receptors family 1 profile domain-containing protein): WBPaper00006180; WBPaper00006525; WBPaper00028762 | partial, WBPaper00065261
- set-4: WBPaper00050801
- sgk-1: WBPaper00047001
- shc-1: WBPaper00006525; WBPaper00032241
- shn-1 (Protein shank): partial, WBPaper00048469
- shw-3 (BTB domain-containing protein): partial, WBPaper00033073
- sir-2.1: WBPaper00035442
- sir-2.4: WBPaper00041610 | partial, WBPaper00041610
- skat-1: WBPaper00044433
- smf-1: WBPaper00035236 | partial, WBPaper00035485
- smf-3: WBPaper00035236; WBPaper00035485
- smk-1: WBPaper00006525 | partial, WBPaper00027157
- snt-2 (Synaptotagmin 2): partial, WBPaper00042242
- snt-3: WBPaper00061027
- sod-1: WBPaper00050982
- sol-2: WBPaper00041519
- somi-1: partial, WBPaper00040280
- sop-3: WBPaper00004616
- sphk-1: partial, WBPaper00041824
- sprr-2: partial, WBPaper00056242
- sptf-2: WBPaper00044857 | partial, WBPaper00029055
- sptf-3: partial, WBPaper00027683; WBPaper00029055
- spv-1: WBPaper00048842
- sqst-1: WBPaper00006525; WBPaper00058970
- srb-16: WBPaper00006525 | partial, WBPaper00051449; WBPaper00053510
- srbc-48: WBPaper00059664
- srgp-1: WBPaper00006525; WBPaper00037766; WBPaper00037900
- sri-19: partial, WBPaper00031003
- srj-45: partial, WBPaper00050558
- srr-10 (Serpentine Receptor, class R): WBPaper00050558; WBPaper00053510
- srt-45: partial, WBPaper00037048
- srt-47: partial, WBPaper00037048
- srxa-5: WBPaper00035424
- sta-1 (Signal transducer and activator of transcription 1): WBPaper00027021 | partial, WBPaper00029055
- stam-1: partial, WBPaper00030801
- stl-1: WBPaper00044657
- str-143: WBPaper00053510
- str-163: WBPaper00006525; WBPaper00035482
- str-233: WBPaper00053510
- str-33: WBPaper00040224
- str-74: partial, WBPaper00050558
- such-1: partial, WBPaper00037671
- sup-1: WBPaper00041593
- sup-10: partial, WBPaper00044940
- sup-18: partial, WBPaper00044940
- sup-9: WBPaper00006135
- swm-1 (Serine protease inhibitor swm-1): uncertain, WBPaper00055797
- syg-1: WBPaper00005760; WBPaper00030839
- syg-2 (Nephrin;Synaptogenesis protein syg-2): partial, WBPaper00006489
- syx-2: partial, WBPaper00011049
- T16G1.6: WBPaper00037704
- tag-180: partial, WBPaper00027747
- tap-1 (TGF-beta-activated kinase 1 and MAP3K7-binding protein 1): WBPaper00006525; WBPaper00026667
- tax-6: WBPaper00006525; WBPaper00005483; WBPaper00024454
